# Christianson syndrome

Organism: Rattus norvegicus
Source: Rat Genome Database disease ontology annotations
Evidence codes: ISO sequence orthology; ISS sequence or structural similarity

A syndromic X-linked intellectual disability characterized by microcephaly, impaired ocular movements, progressive severe global developmental delay, developmental regression, hypotonia, abnormal movements, and early-onset seizures of variable types that has material basis in mutation in hemizygous mutation in the SLC9A6 gene on chromosome Xq26.

Genes annotated directly (9):
- Cdkl5 (cyclin-dependent kinase-like 5): ISO from ClinVar PMID:15492925; ISO from ClinVar PMID:15499549
- Hivep2 (HIVEP zinc finger 2): ISO from ClinVar PMID:25741868
- Kif1a (kinesin family member 1A): ISO from ClinVar PMID:25741868
- Las1l (LAS1-like, ribosome biogenesis factor): ISO from ClinVar PMID:25741868
- Rmnd1 (required for meiotic nuclear division 1 homolog): ISO from ClinVar PMID:25741868
- Satb2 (SATB homeobox 2): ISO from ClinVar PMID:25741868
- Slc9a6 (solute carrier family 9 member A6): ISO from CTD; ISO from OMIM; ISO from ClinVar PMID:10528855; 2 more
- Smarce1 (SWI/SNF related BAF chromatin remodeling complex subunit E1): ISO from ClinVar PMID:25741868
- Sptan1 (spectrin, alpha, non-erythrocytic 1): ISO from ClinVar PMID:25741868

Identifier: DOID:0060825
Synonyms: Angelman syndrome-like; Christianson type of X-linked syndromic intellectual developmental disorder; Mental Retardation, Microcephaly, Epilepsy, and Ataxia Syndrome; MRXSCH; syndromic X-linked intellectual developmental disorder, Christianson type; syndromic X-linked mental retardation, Christianson type
Parent terms: is a syndromic X-linked intellectual disability; is a X-linked dominant disease; is a microcephaly; is a ocular motility disease; is a epilepsy; is a Ataxia
